Organism: Saccharomyces cerevisiae S288C
Source: Gene Ontology annotations
Aspect: molecular function
Evidence codes: IBA biological aspect of ancestor; IDA direct assay

Genes annotated directly (1):
- SRV2: enables, IDA (has input CYR1) PMID:2184942; IBA

GO term: adenylate cyclase binding
Binding to an adenylate cyclase.
Identifier: GO:0008179
Synonyms: adenylyl cyclase binding
Parent terms: is a enzyme binding
